GO term: anatomical structure regression
Species: Drosophila melanogaster
Database: Gene Ontology annotations
Description: The developmental process in which an anatomical structure is destroyed as a part of its normal progression.
Identifier: GO:0060033
Parent terms: is a developmental process; part of anatomical structure morphogenesis
Child terms with annotated genes: larval midgut histolysis (28); salivary gland histolysis (11)
Aspect: biological process
Evidence codes: IMP mutant phenotype

Genes annotated directly (1):
- ap (apterous): involved in, IMP PMID:8440351

Further genes annotated to more specific terms (38):
Atg1, Atg101, Atg12, Atg13, Atg16, Atg17, Atg18a, Atg2, Atg5, Atg6, Atg7, Atg8a, Atg9, br, BRWD3, Dark, Dif, Drice, Dronc, drosha, Fhos, gig, hid, l(2)gl, Mdh2,
MED24, mTor, Pi3K59F, Pten, Ptp52F, raptor, rpr, Strica, TER94, Tsc1, Uba1, Ubi-p63E, Vps15
